Gene list: autosomal genetic disease
Species: Homo sapiens
Database: Harmonizome dataset DISEASES Curated Gene-Disease Association Evidence Scores
Description: A monogenic disease that is caused by a mutation in a single gene on one of the non-sex chromosomes. (Human Disease Ontology, DOID_0050739)
Set type: disease
Association: gene-disease associations by integrating evidence from manual literature curation
Measurement: association by literature curation

Genes (269):
AAAS, ABCA12, ABCC6, ACAT1, ACSL4, ACTC1, ACTN2, ACVRL1, ADAMTS10, ADAR, ADGRV1, AKAP9, ALDH3A2, ALMS1, ALOX12B, ALOXE3, ALPL, ANK2, ANKS6, AP3B1, APC, ARL6, ATM, BBS1, BBS10,
BBS12, BBS2, BBS4, BBS5, BBS7, BBS9, BCS1L, BLM, BLOC1S3, BLOC1S6, BRAF, CACNA1C, CALR3, CAV3, CCDC28B, CCDC39, CCDC40, CCNO, CDH23, CDKN2A, CDKN2B, CEP164, CEP290, CEP83, CFAP298,
CFTR, CHEK2, CLRN1, COL11A1, COL11A2, COL2A1, COL4A3, COL4A4, COL4A5, COL9A1, COL9A2, CREBBP, CSRP3, CYLD, CYP4F22, DDB2, DNAAF1, DNAAF11, DNAAF19, DNAAF2, DNAAF3, DNAAF4, DNAAF5, DNAH11, DNAH5,
DNAH8, DNAI1, DNAI2, DNAL1, DRC1, DRC2, DSG4, DTNBP1, EDN3, EDNRB, ENG, EP300, EPCAM, ERCC2, ERCC3, ERCC4, ERCC5, ERCC6, ERCC8, ESCO2, EVC, EVC2, EYA1, F2, FBN1,
FGA, FGB, FGD1, FGF10, FGFR2, FGFR3, FGG, FLCN, FLNB, FOXC1, FOXL2, GJB2, GJB6, GLIS2, GNAS, GTF2H5, HBA1, HBA2, HBB, HPS1, HPS3, HPS4, HPS5, HPS6, HRAS,
HTT, HYDIN, IFIH1, IFT122, IFT27, IFT80, INVS, IQCB1, JPH2, KCNE1, KCNE2, KCNE5, KCNH2, KCNJ2, KCNJ5, KCNQ1, KIF7, KIT, KRAS, KRT16, KRT17, KRT6A, KRT6B, KRT81, KRT83,
KRT86, LMNA, LMX1B, LYST, LZTFL1, MC1R, MITF, MKKS, MKS1, MLH1, MLH3, MSH2, MSH6, MUTYH, MYBPC3, MYH7, MYH9, MYL2, MYL3, MYO7A, MYOZ2, NBN, NEK8, NEXN, NF1,
NF2, NIPAL4, NME8, NOD2, NPHP1, NPHP3, NPHP4, NRAS, OCA2, ODAD1, ODAD2, OFD1, PAX3, PCDH15, PITX2, PKD1, PKD2, PKHD1, PLN, PMS1, PMS2, POLH, POLR1C, POLR1D, POR,
PRKAG2, PRKAR1A, PTCH1, PTEN, PTPN11, RAF1, RECQL4, RNASEH2A, RNASEH2B, RNASEH2C, RPGR, RSPH1, RSPH4A, RSPH9, SAMHD1, SCN4B, SCN5A, SDCCAG8, SDHB, SDHD, SH3BP2, SIX1, SIX5, SLC45A2, SMAD3,
SMAD4, SNAI2, SNTA1, SOS1, SOX10, SPAG1, SPINK5, TCAP, TCOF1, TFAP2A, TGFB2, TGFBR1, TGFBR2, TGM1, TMEM67, TNNI3, TNNT2, TP53, TPM1, TREX1, TRIM32, TSC1, TSC2, TTC21B, TTC8,
TTN, TYR, TYRP1, UMOD, USH1C, USH1G, USH2A, VCL, WDPCP, WDR19, WDR35, WRN, WT1, XPA, XPC, XPNPEP3, ZMYND10, ZNF169, ZNF423
